# KEGG_MEDICUS_REFERENCE_MEMBRANE_ASSOCIATED_PERIODIC_SKELETON_MPS

Organism: Homo sapiens
Source: MSigDB 2026.2.Hs, KEGG MEDICUS pathways

Pathway Definition from KEGG: Actin_ring == ADD1/2/3+TMOD1/2/3 == SPTAN1+SPTBN1/4/5 == ANK3 == (NFASC,SCN8A,KCNQ2/3). Membrane-associated periodic skeleton (MPS). Pathway ID: N01848. Pathway type: Reference. Pathway class: nt06541 Cytoskeleton in neurons.

Members (17):
- ACTB (actin beta)
- ACTG1 (actin gamma 1)
- ADD1 (adducin 1)
- ADD2 (adducin 2)
- ADD3 (adducin 3)
- ANK3 (ankyrin 3)
- KCNQ2 (potassium voltage-gated channel subfamily Q member 2)
- KCNQ3 (potassium voltage-gated channel subfamily Q member 3)
- NFASC (neurofascin)
- SCN8A (sodium voltage-gated channel alpha subunit 8)
- SPTAN1 (spectrin alpha, non-erythrocytic 1)
- SPTBN1 (spectrin beta, non-erythrocytic 1)
- SPTBN4 (spectrin beta, non-erythrocytic 4)
- SPTBN5 (spectrin beta, non-erythrocytic 5)
- TMOD1 (tropomodulin 1)
- TMOD2 (tropomodulin 2)
- TMOD3 (tropomodulin 3)

Exact source: N01848
